Organism: Homo sapiens
Source: Rat Genome Database disease ontology annotations
Evidence codes: IAGP association of genotype and phenotype

Genes annotated directly (1):
- CITED2 (Cbp/p300 interacting transactivator with ED-rich tail 2): IAGP from ClinVar; IAGP from OMIM; IAGP from ClinVar PMID:25741868; 1 more

Disease: Ventricular Septal Defect 2
Identifier: DOID:9007054
Synonyms: VSD2
Parent terms: is a ventricular septal defect
